Set: chamber
Species: Homo sapiens
Database: Harmonizome dataset GeneRIF Biological Term Annotations
Set type: biological term
Association: gene-biological term associations from literature-supported statements describing functions of genes
Measurement: association by literature curation

Genes (26):
- ADCY10 (adenylate cyclase 10)
- APOH (apolipoprotein H)
- APP (amyloid beta precursor protein)
- BEST1 (bestrophin 1)
- BMP2 (bone morphogenetic protein 2)
- CCN2 (cellular communication network factor 2)
- COL11A1 (collagen type XI alpha 1 chain)
- F8 (coagulation factor VIII)
- HGF (hepatocyte growth factor)
- HSPD1 (heat shock protein family D (Hsp60) member 1)
- HSPE1 (heat shock protein family E (Hsp10) member 1)
- IDE (insulin degrading enzyme)
- IL18 (interleukin 18)
- INS (insulin)
- LTBP2 (latent transforming growth factor beta binding protein 2)
- MBP (myelin basic protein)
- MIB1 (MIB E3 ubiquitin protein ligase 1)
- NPPB (natriuretic peptide B)
- NR3C2 (nuclear receptor subfamily 3 group C member 2)
- PCMTD1 (protein-L-isoaspartate (D-aspartate) O-methyltransferase domain containing 1)
- PLEKHA7 (pleckstrin homology domain containing A7)
- RXRA (retinoid X receptor alpha)
- ST18 (ST18 C2H2C-type zinc finger transcription factor)
- TBX3 (T-box transcription factor 3)
- TGFB1 (transforming growth factor beta 1)
- ZMPSTE24 (zinc metallopeptidase STE24)
